Organism: Gallus gallus
Source: Gene Ontology annotations
Aspect: biological process
Evidence codes: IEA electronic annotation

Genes annotated directly (1):
- TTK (TTK protein kinase): involved in, IEA

GO term: repair of mitotic kinetochore microtubule attachment defect
The mitotic cell cycle process where kinetochore microtubule attachment defects are corrected.
Identifier: GO:0140273
Synonyms: correction of mitotic kinetochore microtubule attachment defects; repair of mitotic kinetochore microtubule attachment defects
Parent terms: is a repair of kinetochore microtubule attachment defect; is a mitotic cell cycle process; part of mitotic metaphase chromosome alignment
